REACTOME_NEGATIVE_REGULATION_OF_DNA_DOUBLE_STRAND_BREAK_RESPONSE
Homo sapiens, MSigDB 2026.2.Hs, Reactome pathways

Negative Regulation of DNA Double Strand Break Response

Exact source: R-HSA-9974237

Members (44):
- ADRM1 (ADRM1 26S proteasome ubiquitin receptor)
- BARD1 (BRCA1 associated RING domain 1)
- BRCA1 (BRCA1 DNA repair associated)
- CUL4A (cullin 4A)
- CUL4B (cullin 4B)
- DCAF8L1 (DDB1 and CUL4 associated factor 8 like 1)
- DCAF8L2 (DDB1 and CUL4 associated factor 8 like 2)
- DDB1 (damage specific DNA binding protein 1)
- PSMA1 (proteasome 20S subunit alpha 1)
- PSMA2 (proteasome 20S subunit alpha 2)
- PSMA3 (proteasome 20S subunit alpha 3)
- PSMA4 (proteasome 20S subunit alpha 4)
- PSMA5 (proteasome 20S subunit alpha 5)
- PSMA6 (proteasome 20S subunit alpha 6)
- PSMA7 (proteasome 20S subunit alpha 7)
- PSMB1 (proteasome 20S subunit beta 1)
- PSMB2 (proteasome 20S subunit beta 2)
- PSMB3 (proteasome 20S subunit beta 3)
- PSMB4 (proteasome 20S subunit beta 4)
- PSMB5 (proteasome 20S subunit beta 5)
- PSMB6 (proteasome 20S subunit beta 6)
- PSMB7 (proteasome 20S subunit beta 7)
- PSMC1 (proteasome 26S subunit, ATPase 1)
- PSMC2 (proteasome 26S subunit, ATPase 2)
- PSMC3 (proteasome 26S subunit, ATPase 3)
- PSMC4 (proteasome 26S subunit, ATPase 4)
- PSMC5 (proteasome 26S subunit, ATPase 5)
- PSMC6 (proteasome 26S subunit, ATPase 6)
- PSMD1 (proteasome 26S subunit, non-ATPase 1)
- PSMD11 (proteasome 26S subunit, non-ATPase 11)
- PSMD12 (proteasome 26S subunit, non-ATPase 12)
- PSMD13 (proteasome 26S subunit, non-ATPase 13)
- PSMD14 (proteasome 26S subunit, non-ATPase 14)
- PSMD2 (proteasome 26S subunit ubiquitin receptor, non-ATPase 2)
- PSMD3 (proteasome 26S subunit, non-ATPase 3)
- PSMD6 (proteasome 26S subunit, non-ATPase 6)
- PSMD7 (proteasome 26S subunit, non-ATPase 7)
- PSMD8 (proteasome 26S subunit, non-ATPase 8)
- RBX1 (ring-box 1)
- RPS27A (ribosomal protein S27a)
- SEM1 (SEM1 26S proteasome subunit)
- UBA52 (ubiquitin A-52 residue ribosomal protein fusion product 1)
- UBB (ubiquitin B)
- UBC (ubiquitin C)
